GO term: cellular response to hydrogen peroxide
Species: Candida parapsilosis CDC317
Database: Gene Ontology annotations
Description: Any process that results in a change in state or activity of a cell (in terms of movement, secretion, enzyme production, gene expression, etc.) as a result of a hydrogen peroxide (H2O2) stimulus.
Identifier: GO:0070301
Parent terms: is a cellular response to reactive oxygen species; is a response to hydrogen peroxide
Child terms with annotated genes: cellular detoxification of hydrogen peroxide (3)
Aspect: biological process
Evidence codes: IEA electronic annotation; IMP mutant phenotype

Genes annotated directly (2):
- GLR1 (glutathione-disulfide reductase): acts upstream of or within, IEA
- OLE1 (stearoyl-CoA 9-desaturase): acts upstream of or within, IMP PMID:20974817

Further genes annotated to more specific terms (3):
- CPAR2_207780 (catalase)
- CPAR2_404840 (peroxiredoxin)
- CPAR2_603150 (glutathione peroxidase)
